nuclear pore organization (GO:0006999)
Saccharomyces cerevisiae, YeastEnrichr library GO Biological Process 2018

Set type: genes annotated to a Gene Ontology biological process

Genes (20):
ASM4, DYN2, KAP95, NDC1, NIC96, NUP116, NUP157, NUP170, NUP188, NUP192, NUP49, NUP53, NUP57, POM152, POM33, POM34, RTN1, SEH1, SNL1, YOP1
